Kinase: BRSK1 (BR serine/threonine kinase 1)
Species: Homo sapiens
Database: PTMsigDB
Category: kinase substrate sites from in vitro kinase-to-phosphosite screens

Substrates and sites (11):
- APEH (acylaminoacyl-peptide hydrolase): S185
- BORCS7 (BLOC-1 related complex subunit 7): S45
- BRSK1 (BR serine/threonine kinase 1): S508; S563; S587; S399; S413; T583; T406
- CAMSAP2 (calmodulin regulated spectrin associated protein family member 2): S1286; S437
- CLASP1 (cytoplasmic linker associated protein 1): S545
- CLNS1A (chloride nucleotide-sensitive channel 1A): S198
- EIF5B (eukaryotic translation initiation factor 5B): S190
- HNRNPH1 (heterogeneous nuclear ribonucleoprotein H1): S23
- LMO7 (LIM domain 7): S1176
- NUFIP2 (nuclear FMR1 interacting protein 2): S655
- PDLIM5 (PDZ and LIM domain 5): S259
